Organism: Homo sapiens
Source: Harmonizome dataset TargetScan Predicted Nonconserved microRNA Targets
Set type: microRNA
Association: target gene-microRNA associations predicted using nonconserved miRNA seed sequences
Measurement: association by computational motif search

Genes (72):
BRI3BP, LSM14A, SEPTIN8, CIB2, CDC42SE2, FAM91A1, BAG1, TMC5, CLDN22, RNASE12, KIF26B, DYNLT3, CACNA1H, PHYHIP, BCL2L2, KIAA0930, SPECC1L, GRM1, WASHC1, WDR5, KREMEN1, EGFL7, GJD3, C1QTNF8, CDH1,
PEAK1, STIP1, CXCR5, STK40, SAP30BP, MLXIP, MYO1D, PRDM2, SETBP1, BDP1, NLGN2, CERS3, ONECUT1, GRIA1, COQ9, TAX1BP1, KLHL6, AP2B1, NPHP3, TNRC6C, CD164, EHD1, BTBD9, COG3, CRTAM,
HCN4, INSM2, CMSS1, TMC7, MYPN, QRICH2, PTPRN2, MOAP1, LETM2, PHOX2A, FCHSD1, NFKB1, ABLIM3, DLX5, QRSL1, ABCG5, PALD1, SCAI, CR2, POLR2D, MATCAP2, AHSA2P

Gene list: hsa-miR-572
microRNA 572. microRNAs (miRNAs) are short (20-24 nt) non-coding RNAs that are involved in post-transcriptional regulation of gene expression in multicellular organisms by affecting both the stability and translation of mRNAs. miRNAs are transcribed by RNA polymerase II as part of capped and polyadenylated primary transcripts (pri-miRNAs) that can be either protein-coding or non-coding. The primary transcript is cleaved by the Drosha ribonuclease III enzyme to produce an approximately 70-nt stem-loop precursor miRNA (pre-miRNA), which is further cleaved by the cytoplasmic Dicer ribonuclease to generate the mature miRNA and antisense miRNA star (miRNA*) products. The mature miRNA is incorporated into a RNA-induced silencing complex (RISC), which recognizes target mRNAs through imperfect base pairing with the miRNA and most commonly results in translational inhibition or destabilization of the target mRNA. The RefSeq represents the predicted microRNA stem-loop. [provided by RefSeq, Sep 2009] (NCBI Entrez Gene Database, 693157)
Link: http://www.targetscan.org/cgi-bin/targetscan/vert_70/targetscan.cgi?mirg=hsa-miR-572
